# retina homeostasis

Organism: Canis lupus familiaris
Source: Gene Ontology annotations
Aspect: biological process
Evidence codes: IBA biological aspect of ancestor; IEA electronic annotation; IMP mutant phenotype

A tissue homeostatic process involved in the maintenance of an internal equilibrium within the retina of the eye, including control of cellular proliferation and death and control of metabolic function.

Genes annotated directly (2):
- CCDC66 (coiled-coil domain containing 66): involved in, IMP PMID:19777273
- CNGB1 (cyclic nucleotide gated channel subunit beta 1): involved in, IBA; IEA

Genes annotated directly: involved in, IEA (5):
WHRN, CRB2, RPE65, TULP1, BBS1

Further genes annotated to more specific terms (16):
ADGRV1, BBS10, BBS12, CDH23, CDHR1, CLRN1, DRAM2, MAK, NPHP3, NXNL1, NXNL2, PROM1, RP1, RP1L1, SPATA7, USH1G

Identifier: GO:0001895
Parent terms: is a tissue homeostasis
Child terms with annotated genes: photoreceptor cell maintenance (18)
